Gene list: MP_INCREASED_HEART_RIGHT_ATRIUM_SIZE
Species: Mus musculus
Database: MSigDB 2026.2.Mm, Mammalian Phenotype Ontology
Description: increased size of the right upper chamber of the heart
Exact source: MP:0008727

Members (10):
- Klf3 (Kruppel-like transcription factor 3 (basic))
- Gata5 (GATA binding protein 5)
- Irx4 (Iroquois homeobox 4)
- Carm1 (coactivator-associated arginine methyltransferase 1)
- Tcf21 (transcription factor 21)
- Prickle1 (prickle planar cell polarity protein 1)
- Raf1 (Raf1 proto-oncogene, serine/threonine kinase)
- Hif3a (hypoxia inducible factor 3, alpha subunit)
- Sema3d (sema domain, immunoglobulin domain (Ig), short basic domain, secreted, (semaphorin) 3D)
- Pikfyve (phosphoinositide kinase, FYVE type zinc finger containing)
